Organism: Rattus norvegicus
Source: Rat Genome Database disease ontology annotations
Evidence codes: ISO sequence orthology

Genes annotated directly (1):
- Slc25a36 (solute carrier family 25 member 36): ISO from ClinVar; ISO from OMIM

Disease: familial hyperinsulinemic hypoglycemia 8
A hyperinsulinemic hypoglycemia characterized by protein-related hypoglycemia and persistent mild hyperammonemia and that has material basis in homozygous mutation in the SLC25A36 gene on chromosome 3q23.
Identifier: DOID:0081328
Synonyms: HHF8
Parent terms: is a autosomal recessive disease; is a hyperinsulinemic hypoglycemia
